Factor: STAT3 (signal transducer and activator of transcription 3)
Organism: Homo sapiens
Source: ChIP-Atlas target genes
Method: ChIP-seq peaks within 1 kb of the transcription start site, averaged over public experiments; at most 1,000 genes are listed

Genes ranked by mean peak score (1000):
STAT3, CYBC1, HSPE1-MOB4, HSPE1, HSPD1, OSMR, MUC1, MED16, HELB, IRF9, FOS, USP32, HEATR1, SH2D3C, IQGAP1, SMG1, SLC25A44, PARP9, DTX3L, C1RL, NFKBIZ, ALDH3B2, SEMA4B, IL6ST, BCL6,
VWA5A, ZNF460, DEPP1, HEMK2, SCAF11, SPA17, SIAE, SOCS3, HSD3B7, TNFAIP1, IFT20, IRF1, FLOT2, DDB2, BHLHE40, LTBR, ERP27, HNRNPU, STAT2, ASXL1, TOP1, NAMPT, STK35, MAD2L2, STAG1,
ICAM1, LDHA, GNB2, EFNA1, TBC1D15, NFKB2, SF3B6, FAM228B, GRAMD1A, RELB, CREBRF, PTMA, MAN1A1, YWHAG, SLC8B1, RB1CC1, ZFP62, YTHDF1, XRN2, JPT1, PLEKHO2, CIC, UBE2Q1, DDX23, ANKRD10,
AIM2, PDE4DIP, NCOA1, NDUFAF6, ELF2, KIF20A, BRD8, POC1A, KAT6A, SLC39A4, CYRIB, ZNF787, NRDC, MIIP, NTAQ1, EMC2, SHISA5, SYT12, EDEM2, CFAP54, GPCPD1, B3GAT3, NUP107, EFEMP2, PUS7L,
IRAK4, IRF2, YBX3, TMEM256, COQ8B, ZNF558, LMNB1, TUT1, UBE2D3, CANT1, FAM13B, ALPK1, RBM47, HSCB, CHEK2, INTS10, MTRNR2L2, IRF7, MTRNR2L8, ANXA7, ABCB9, NOLC1, ARHGEF5, ETV6, SPIDR,
MVP, FLOT1, TLE1, RAB5A, EFHB, SNRNP70, THRAP3, SLC25A28, PUS3, DDX25, IFI16, IL13RA1, H3-3B, ECT2, GTF2IRD2B, RAB27A, LAMTOR5, HNRNPH2, CYB561, CD59, SLF2, EPG5, ATF7-NPFF, ATF7, ROM1,
EML3, ORAI1, ZNF292, IPO8, MAPKAPK3, HSDL2, CDH3, MAK, CCNF, HPN, MON1B, STING1, TFAP2C, NOL10, DNAJB1, NUCKS1, DUSP22, TXLNA, C4B_2, C4B, CISH, NF2, POLE2, PRR19, PAFAH1B3,
PYDC5, HIVEP1, NLRC5, C1QTNF6, PLSCR1, S100A9, LSM2, ASPH, HDAC4, LOC110384692, C4A, NUF2, GAS2L3, CHAMP1, TMEM265, BPNT2, PRSS22, CEP63, ANAPC13, SERPINA1, ZNRF2, KRI1, HK1, MTPN, LUZP6,
ARHGEF35, CABIN1, NME9, FAAH2, RTF1, UBTD1, MMS19, ITPKC, TNIP2, NUCB1, STRADA, BSG, HNRNPF, PIKFYVE, ALKBH2, BCAM, GSDMD, PRKRA, PJVK, CEBPD, ATP2B4, CEP128, TUBB3, PLIN3, RUNX1,
GSTK1, NDUFV2, PTPRCAP, POLE4, HIPK3, HPF1, DDX59, AP1G1, TIMM9, KIAA0586, ARHGEF12, P2RY6, NOL3, HESX1, APPL1, UEVLD, GPR155, IDH3A, LPCAT3, CCDC9, DRC4, CLASRP, THAP5, DNAJB9, MRPL24,
ZNF473, VRK3, SMARCC1, GSDMC, RELA, PA2G4, N4BP2, KIAA0040, CASP8, WDR74, SERPINB1, LAPTM4A, TOP3A, SMCR8, SDSL, ULBP2, TRIM37, KBTBD2, TIPRL, CTBS, PHYKPL, RFC2, TOP1MT, HNRNPA2B1, CBX3,
SELENOH, OSGIN2, LRG1, DLG2, KLF16, TAGLN2, YARS1, S100PBP, CNTRL, PDCD4, C6orf132, TBCB, POLR2I, HSPBAP1, EEF1D, GPR37, TIGD5, THPO, TMEM53, ARMH1, ZBTB37, HRH1, TONSL, BTBD1, C5,
PNPLA8, PACS1, TXNDC11, AEN, MRPL48, APOL2, MAP3K6, ANO10, ABHD5, ZNF484, CDC7, SLC45A4, HTRA2, ELF3, AK7, GFM1, PRSS27, SEPTIN9, STK3, STAT1, SBNO2, TLL2, C19orf12, INTS4, JUNB,
CLASP1, MX1, SLC49A4, SNAPIN, MYO10, FBXO5, LRP10, TINF2, HLA-E, TMEM87B, BCL3, NOTCH2NLC, IL10RB, RPL6, B3GNT4, CCNL1, KMT5A, HSPA1B, TMEM126B, PMVK, TCEA2, ATG101, PLK3, CEP162, IFNGR1,
PTPN11, R3HDM4, DNAH14, MYD88, NEURL2, CTSA, FAM227B, DTWD1, RPS27A, CLHC1, GALK1, TADA2A, ACACA, RAP1A, STMN3, INTS7, DTL, NDUFC1, NAA15, BCL2L2-PABPN1, BCL2L2, TRNAU1AP, SP1, NME2, HIVEP2,
AIG1, DNAJC21, TACSTD2, UBE2D1, RET, TIPARP, SRA1, CDC50A, RNF19A, LDAH, ANP32E, TMTC2, SLC52A3, CEP70, NABP2, TMEM222, CFB, GTF2IRD2, CLDND1, CEP15, GADD45B, SLC39A1, TEP1, ANKRD13C, TARS1,
CYP1B1, PRDM10, FNDC3B, ANKRD17, SKA2, PRR11, ERGIC2, LDLR, IRF2BPL, MTRF1L, POR, RIPK1, PPM1F, LSR, RNPS1, ADAR, FBXL19, ASH1L, STOM, PDIA5, CRKL, UNK, PCF11, MT1X, SSBP4,
NEIL2, PIP4K2B, TEAD3, NUPR1, HAUS7, ATF6, NMI, RBMXL1, KYAT3, ATL3, H4C8, FRAT2, CD46, FERMT2, MAFF, SLC41A1, PRPF4, CDC26, ZNF575, ABL2, TADA3, ARPC4-TTLL3, ARPC4, THEM4, MCEE,
GRHL2, TOX4, RAB2B, EIF1AD, BANF1, TBCE, NUDCD3, PGM2L1, CAPRIN2, DHX8, STOML1, SND1, MPHOSPH10, ZFAND4, PLSCR4, HBEGF, ITGB2, STEAP4, YY1AP1, SVIP, EPHX2, SLC25A6, HSP90AA1, SEMA4C, HAPSTR1,
RXYLT1, LENG9, TRANK1, PML, DDX39B, ABHD14B, ABHD14A-ACY1, ABHD14A, E2F8, SPAG4, KBTBD4, ARF3, TBC1D30, SCYL3, KIF2A, ACP3, ZNF181, TRPT1, NUDT22, RAB13, GBA1, HADHB, HADHA, ZNF331, NDUFS3,
PHACTR4, SACK1A, MBD6, TTBK2, SS18, PCGF3, RIN2, H3C2, CDIPT, DDX42, CCDC47, DHCR24, TMC6, GGPS1, ARID4B, PISD, CDKL3, TAP1, PSMB9, PGAP2, SLC25A12, SLC27A4, RCC1, APOL6, NOTCH2NLA,
CASP4, TEAD4, SMPD1, CKS2, FAM177A1, H4C12, SPIN1, TCIRG1, CS, UNC5CL, EBPL, SMARCD2, PAAF1, HIKESHI, DECR2, CHD1, PDGFB, MORN3, TRIM17, VMA21, TTC16, PTRH1, INIP, ARAF, UBE2B,
EHBP1, DDX5, TPT1, PDHX, APIP, MAP3K14, TFAP2A, DHPS, ERGIC1, RASL11A, NXT1, DST, ETV7, ZNF197, STAT6, RPS2, GNS, TEAD2, POLA1, DERA, PYURF, PIGY, HERC3, LGALS8, BEND6,
VSX1, TRPM6, ORC4, MBD5, SLC11A2, PSRC1, ZNF775, HACE1, CSF1, RBBP8NL, C1S, PPM1H, KANSL3, TRMT2A, RANBP1, MORN1, ARHGAP11A-SCG5, ARHGAP11A, C20orf141, SRSF4, DENND4A, TMPRSS13, ZNF302, RAD51AP1, FERRY3,
KMT2A, DCAF1, PPM1J, SP110, NOTCH2, PCBP2, SKAP2, TFE3, ETFBKMT, LCN2, ATIC, YAP1, GSN, DNAJC27, NNMT, SAV1, HSPA1L, HSPA1A, TNPO3, BOD1, RGPD1, LLGL2, KCNK15, IBA57, COX14,
RGPD2, KCTD2, ATP5PD, SKI, SOCS2, HILPDA, HERC4, LOC112694756, COA4, ZNF326, ZC3HAV1, SEC61G, PTPN12, USP38, MTMR11, KRT8, CFAP144, RGS3, MAZ, SEMA3E, CCDC126, CNTNAP1, CCR10, GOLGA1, VIRMA,
IFNAR2, MITD1, CDC42BPB, FOXO1, IFI35, FANCG, PRRT2, H4C11, MPG, POT1, IMPDH1, MKS1, SBNO1, NADK2, TESMIN, EEF2K, F2RL1, MXI1, NR1D2, HNRNPR, CERS5, UVSSA, SLC39A7, RXRB, LSMEM1,
FOXP1, EIF2S3, KCTD6, PUF60, PROS1, CCDC71L, PPP1R3B, SLC30A6, DTNB, SLC50A1, MALSU1, PIGK, RPL28, DEK, FMN1, EIF4G1, BANP, TXN, BRMS1L, SNTB2, BATF, CTSC, NOTCH2NLB, SERINC5, HMOX2,
HEATR6, TPD52L2, PTGFRN, NREP, PIGM, PSMD3, FAM89A, DAP3, E2F7, WFDC2, RRAGC, MCM9, PLEC, ANKRD28, LAD1, KPNB1, TJP1, RAD52, EZH2, CAPZA2, EHD4, PGK1, DNAJC2, PTK6, FAM217B,
GHR, MICA, TMEM185B, SLC9A8, PSMC6, MPZL1, PRRC2A, ENO1, ETV1, SPATA2, DPAGT1, GSE1, RPL37, PPP1R3D, TMEM59, GGCT, CUEDC1, ZFPL1, CDCA5, PLAAT3, GOLT1A, BCLAF1, DNAJC16, PMEPA1, FAM110A,
TSSC4, NMRAL1, ANKHD1-EIF4EBP3, ANKHD1, TAF1B, NOL8, CENPP, SAMD10, PRRT1B, ZNF337, PRR13, FANCI, VPS33B, PTK2B, EIF5A2, PPIL4, MT1F, NBN, GCNT2, CSTF2T, FDXR, H3C1, SERPINI1, PDCD10, ERO1A,
RAB29, PIK3R1, IVNS1ABP, LSG1, LIMS1, RAE1, TRIM35, PLEKHN1, TRIB1, SULF1, ATP9A, PIGQ, CHID1, USP53, CREB3L4, IL17RB, CHDH, SEC14L1, ZNF793, IFNAR1, PPP2R5C, ZNF410, DTNBP1, MT2A, EIF3K,
UCK2, MCL1, USP43, PCTP, TSPAN9, HIGD2B, BBS4, AGTPBP1, RNF115, POLR3C, SLC22A4, MYO5C, CEP135, ELP3, DARS1, SLC44A3, MYBPC2, SLC16A13, DNAJC14, SNAPC5, USP9X, RALBP1, BRI3BP, TCAF2, VPS11,
ATP6V1C1, KLF11, BECN1, CHRD, TNS2, NSUN6, RAB14, TMEM50A, TKFC, DDB1, PIP5K1A, RAB43, CFAP418, ARPC3, FKBPL, BTG1, MVB12A, COQ10B, UCHL5, RO60, NHSL1, SLC37A3, PFKM, RAD23B, TMEM140,
MAT2A, NFKBIA, RNF224, TENT4A, UBQLN4, LAMTOR2, PRKD2, SPTBN4, BOLA1, HSPB1, RMDN1, LPIN3, KCNK5, SENP1, H4C1, GVQW3, ARL5B, ASS1, SRSF7, TM4SF1, LYST, TMEM65, SERPING1, SMCO4, TOP2A,
TMEM167B, SAMD1, TCERG1, TPR, ODR4, CD63, MAPK3, UBXN8, AATF, FAM111A, ATF3, FBXL13, ARMC10, ZNF865, COX6B2, NDST2, RAB40C, PYGL, IDH1, CTNNA1, GNAI3, SPAST, NBL1, BRD2, KDSR,
GTF2H4, ZNFX1, ZNRD2, R3HCC1L, ADIRF, ZNF595, UNC13D, SKIDA1, NR1D1, SFR1, GNB5, PDCL, KIFC2, ZFTRAF1, UBP1, CUL2, POLG, PLAAT4, PSMB8, SIRT4, MAST4, TRIM29, SOAT1, UMAD1, TMTC4,
HPS5, GTF2H1, MSRB1, SPINT2, SECTM1, FRAT1, SLC35E2A, CHI3L1, TAF1D, BKGD, POLR3A, PMEL, CDK2, LSM5, TSEN34, CENPN, H4C5, MBOAT7, CABLES2, RIOX2, ABCA3, ATR, TPGS1, ERI1, NKIRAS1,
KHDRBS1, YPEL2, UNKL, TAF2, PNPLA7, KRT80, ALDH18A1, ZNF24, CA13, BCL2L12, ACTR3C, MAN1C1, BTG2, KDM2A, UBA6, LHFPL5, CARS1, ATF2, STC2, SNAPC2, PLCG1, SNRPB, WWP1, ZDHHC3, EXOSC7,
NFYA, TMEM14B, PPL, DOLPP1, JAK2, THAP12, NOCT, TOB1, PDSS1, SETDB1, PDZK1IP1, TM9SF2, GPRC5A, RPS26, RBM8A, SNAP47, RLIM, CASP7, GATA3, PGR, SKIL, DPYSL2, BIRC2, PTGR2, ZNF629
